# glycolate catabolic process

Organism: Canis lupus familiaris
Source: Gene Ontology annotations
Aspect: biological process
Evidence codes: IEA electronic annotation

The chemical reactions and pathways resulting in the breakdown of glycolate, the anion of hydroxyethanoic acid (glycolic acid).

Genes annotated directly (1):
- HAO1 (hydroxyacid oxidase 1): involved in, IEA

Identifier: GO:0046296
Synonyms: glycolate breakdown; glycolate catabolism; glycolate degradation
Parent terms: is a glycolate metabolic process; is a primary alcohol catabolic process; is a monocarboxylic acid catabolic process
